GPX1 (Homo sapiens): relations recorded in MSigDB transcription factor motif sets

GPX1 has its expression controlled by ALX1; BACH1; BACH2; CBFA2T2; CBFA2T3; CEBPA; CEBPB; CRX; CUX1; ELF1; ETS2; FOXF2; FOXJ1; FOXQ1; GATA1; GATA4; GFI1; HNF1A; HOXA4; IRF7; JUN; MAF; MAX; MYC; NFE2L1.
GPX1 has its expression controlled by PAX2; PAX4; PBX1; POU1F1; POU3F1; POU3F2; REPIN1; RFX1; RUNX1; RUNX2; STAT1; STAT2; STAT4; STAT6; TAL1; TCF3; TP53 [PMID 15059885, 16140933, 17982676, 21042727]; TRAF4; VSX1; ZEB1; ZHX2; ZNF384.